Carney Complex
Homo sapiens, Enrichr library DisGeNET

Set type: genes associated with a disease
Resource: https://www.disgenet.org

Genes (29):
MTOR, PTEN, PRKACB, KCNJ2, KCNA3, SMARCB1, HCAR3, SEMA6A, PRL, PRKAR1A, ASMTL, APRT, GNAS, SGSM3, STK11, PRKAR1B, MSH2, CDKN1B, SDHC, SLC8A1, PDE11A, MEN1, GTPBP4, ADO, KCNJ5,
GH1, RET, CNC2, MAS1
